GEMIN2 (Homo sapiens): relations recorded in curated interaction databases

GEMIN2 interacts with ACTA2 (IntAct/BioGRID) [PMID 28514442, 33961781]; ACTBL2 (IntAct/BioGRID) [PMID 28514442]; ACTR1B (BioGRID) [PMID 23221635]; AGO1 (IntAct) [PMID 17932509]; AHCY (IntAct) [PMID 28877994]; AKAP9 (BioGRID) [PMID 23221635]; ATF1 (BioGRID) [PMID 35271311]; BAP1 (BioGRID) [PMID 35446349]; BAX (IntAct/BioGRID) [PMID 26496610]; BEND7 (IntAct/BioGRID) [PMID 32296183]; BMI1 (BioGRID) [PMID 24457600]; CCDC8 (BioGRID) [PMID 24711643]; CCNF (BioGRID) [PMID 36114006]; CERK (IntAct/BioGRID) [PMID 26496610]; CHRM4 (IntAct/BioGRID) [PMID 28514442, 33961781]; CLK3 (IntAct/BioGRID) [PMID 28514442]; CLNS1A (IntAct/HPRD) [PMID 11713266, 18984161]; COG8 (HPRD) [PMID 11149922]; COMTD1 (IntAct/BioGRID) [PMID 26186194, 28514442, 33961781]; COPA (BioGRID) [PMID 21300694]; CRTAP (BioGRID) [PMID 33961781]; CTBP1 (IntAct) [PMID 31041561]; CTTN (IntAct) [PMID 28877994]; DDRGK1 (BioGRID) [PMID 32807901]; DDX20 (IntAct/BioGRID/HPRD) [PMID 10601333, 10725331, 11149922, 11713266, 11714716, 11914277 and 6 more].
GEMIN2 interacts with DHX9 (BioGRID/HPRD) [PMID 11149922]; DOT1L (BioGRID) [PMID 35850772]; E2F1 (BIND) [PMID 12808131]; EGLN3 (BioGRID) [PMID 26972000]; ELAVL1 (BioGRID) [PMID 19322201]; ERMAP (IntAct/BioGRID) [PMID 28514442]; ESR1 (IntAct/BioGRID) [PMID 31527615]; ESR2 (BioGRID) [PMID 29509190]; FAM9B (BioGRID) [PMID 33961781]; FAXC (BioGRID) [PMID 33961781]; FBL (BioGRID) [PMID 11509230]; FBXO7 (BioGRID) [PMID 27503909]; FBXW10 (HPRD) [PMID 12065586]; FGF14 (BioGRID) [PMID 33961781]; FUS (BioGRID) [PMID 35271311]; GAR1 (BioGRID) [PMID 11509230]; GCGR (BioGRID) [PMID 33961781]; GEMIN4 (IntAct/BioGRID/HPRD) [PMID 10725331, 11713266, 12065586, 23221635, 24981860, 28514442 and 1 more]; GEMIN5 (IntAct/BioGRID/HPRD) [PMID 11714716, 12065586, 23221635, 26496610]; GEMIN6 (IntAct/BioGRID/HPRD) [PMID 11748230, 12065586, 23221635, 24981860, 28514442, 33961781]; GEMIN7 (IntAct/BioGRID) [PMID 23221635, 24981860, 26496610, 28514442, 33961781]; GEMIN8 (IntAct/BioGRID) [PMID 23221635, 24981860, 28514442, 33961781]; GOLGA8A (BioGRID) [PMID 33961781]; GPR17 (BioGRID) [PMID 33961781]; GTF2B (HPRD) [PMID 11149922].
GEMIN2 interacts with HCST (BioGRID) [PMID 33961781]; HDAC1 (BioGRID) [PMID 34709266]; HDAC11 (IntAct/BioGRID) [PMID 23752268]; HDLBP (BioGRID) [PMID 36244648]; HOXD10 (IntAct/BioGRID) [PMID 32296183]; IKBKG (IntAct/BioGRID) [PMID 20098747]; INCA1 (IntAct/BioGRID) [PMID 32296183]; IQCB1 (IntAct/BioGRID) [PMID 21565611]; KDM1A (BioGRID) [PMID 34709266]; KPNA6 (IntAct/BioGRID) [PMID 32296183]; LGALS1 (BioGRID/HPRD) [PMID 11522829]; LGALS3 (HPRD) [PMID 11522829]; LSM1 (BioGRID) [PMID 29395067]; LSM2 (BioGRID) [PMID 29395067]; LSM6 (IntAct/BioGRID) [PMID 28514442, 33961781]; LSM7 (BioGRID) [PMID 33961781]; MAX (BIND) [PMID 12808131]; MEN1 (BioGRID) [PMID 35850772]; MEOX1 (IntAct/BioGRID) [PMID 32296183]; MMS19 (BioGRID) [PMID 22678362]; MTNR1A (IntAct/BioGRID) [PMID 26514267]; MYC (BIND) [PMID 12808131]; MYO6 (BioGRID) [PMID 24981860]; NAPA (IntAct) [PMID 28877994]; NAPG (IntAct) [PMID 28877994].
GEMIN2 interacts with NCBP1 (IntAct/BioGRID) [PMID 26496610]; NCKIPSD (IntAct/BioGRID) [PMID 28514442, 33961781, 35016035]; NLRP3 (IntAct/BioGRID) [PMID 26496610]; NRP1 (BioGRID) [PMID 34709727]; NUFIP1 (BioGRID) [PMID 26275778]; P3H1 (BioGRID) [PMID 33961781]; P4HA1 (BioGRID) [PMID 33961781]; PARP2 (BioGRID) [PMID 23221635]; PAX6 (IntAct/BioGRID) [PMID 32296183]; PFN2 (BioGRID) [PMID 24981860]; PHF21A (BioGRID) [PMID 34709266]; PHGDH (IntAct) [PMID 28877994]; PLCD3 (BioGRID) [PMID 33961781]; PLEKHA4 (BioGRID) [PMID 31091453]; PLEKHA7 (IntAct) [PMID 28877994]; PNKD (IntAct/BioGRID) [PMID 26186194, 28514442]; PRKAG2 (IntAct/BioGRID) [PMID 28514442]; PRMT5 (HPRD) [PMID 11713266]; PSMB1 (IntAct/BioGRID) [PMID 32296183]; RAD50 (BioGRID) [PMID 20403813]; RAF1 (BioGRID) [PMID 36244648]; RBMY1A1 (HPRD) [PMID 11149922]; RBMY1C (HPRD) [PMID 11149922]; RN7SL1 (BioGRID) [PMID 23221635]; RNPS1 (IntAct/BioGRID) [PMID 17353931].
GEMIN2 interacts with RNU1-1 (BioGRID) [PMID 23221635]; RNU2-1 (BioGRID) [PMID 23221635]; RPN1 (IntAct) [PMID 28877994]; RPP14 (IntAct/BioGRID) [PMID 32296183]; RPRD1B (IntAct) [PMID 28877994]; RPSA (IntAct) [PMID 28877994]; RRBP1 (IntAct) [PMID 28877994]; RSPRY1 (IntAct) [PMID 28877994]; SAFB (IntAct) [PMID 28877994]; SDC4 (IntAct) [PMID 28877994]; SEC13 (IntAct) [PMID 28877994]; SEC23A (IntAct) [PMID 28877994]; SEC23B (IntAct) [PMID 28877994]; SEC24C (IntAct) [PMID 28877994]; SEH1L (IntAct) [PMID 28877994]; SEMA7A (IntAct) [PMID 28877994]; SEPHS1 (IntAct) [PMID 28877994]; SEPTIN2 (IntAct) [PMID 28877994]; SEPTIN7 (IntAct) [PMID 28877994]; SERPINH1 (IntAct) [PMID 28877994]; SET (IntAct) [PMID 28877994]; SETD1A (IntAct) [PMID 28877994]; SF1 (IntAct) [PMID 28877994]; SFPQ (IntAct) [PMID 28877994]; SGF29 (IntAct) [PMID 28877994].
GEMIN2 interacts with SGTA (IntAct) [PMID 28877994]; SH3GL1 (IntAct) [PMID 28877994]; SH3KBP1 (IntAct) [PMID 28877994]; SHKBP1 (IntAct) [PMID 28877994]; SIGLECL1 (IntAct/BioGRID) [PMID 28514442, 33961781]; SIPA1L3 (IntAct) [PMID 28877994]; SLBP (IntAct) [PMID 28877994]; SMN1 (IntAct/DIP/BioGRID/HPRD) [PMID 9323129, 10942426, 11522829, 11713266, 11714716, 12065586 and 17 more]; SMN2 (IntAct/DIP/BioGRID/HPRD) [PMID 9323129, 10942426, 11522829, 11713266, 11714716, 12065586 and 17 more]; SMTN (IntAct) [PMID 28877994]; SMYD2 (IntAct) [PMID 17353931]; SNRNP70 (IntAct/DIP/BioGRID/HPRD) [PMID 9447963, 24981860, 26828962, 28514442, 28877994, 29802200 and 1 more]; SNRPA (BioGRID) [PMID 35271311]; SNRPB (DIP/BioGRID/HPRD) [PMID 11522829, 11713266, 26828962, 33961781, 35271311]; SNRPB2 (HPRD) [PMID 11149922]; SNRPC (BioGRID) [PMID 35271311]; SNRPD1 (IntAct/DIP/BioGRID/HPRD) [PMID 11135666, 11522829, 18984161, 21816274, 26828962, 28514442 and 1 more]; SNRPD2 (IntAct/DIP/BioGRID/HPRD) [PMID 11135666, 18984161, 21816274, 24981860, 26828962, 35271311]; SNRPD3 (DIP/HPRD) [PMID 11389857, 26828962]; SNRPE (IntAct/DIP/BioGRID) [PMID 18984161, 21816274, 24981860, 26828962, 28514442, 33961781]; SNRPF (IntAct/DIP/BioGRID) [PMID 18984161, 21816274, 24981860, 26828962, 28514442, 32296183 and 2 more]; SNRPG (IntAct/DIP/BioGRID) [PMID 18984161, 21816274, 26828962, 28514442, 33961781]; SNRPGP15 (IntAct) [PMID 28514442]; SNRPN (IntAct/BioGRID/HPRD) [PMID 10725331, 11149922, 11713266, 18984161, 28514442, 33961781]; SNW1 (IntAct) [PMID 28877994].
GEMIN2 interacts with SNX9 (IntAct) [PMID 28877994]; SORBS1 (IntAct) [PMID 28877994]; SORBS2 (IntAct) [PMID 28877994]; SPG21 (IntAct/BioGRID) [PMID 32296183]; SPINT1 (IntAct) [PMID 28877994]; SPTAN1 (IntAct) [PMID 28877994]; SPTBN1 (IntAct) [PMID 28877994]; SQSTM1 (IntAct) [PMID 28877994]; SRC (IntAct) [PMID 28877994]; SRP54 (BioGRID) [PMID 23221635]; SRP9 (BioGRID) [PMID 23221635]; SRRM2 (IntAct) [PMID 28877994]; SRRT (IntAct) [PMID 28877994]; SRSF1 (HPRD) [PMID 9447963]; SRSF2 (HPRD) [PMID 9447963]; SRSF3 (HPRD) [PMID 9447963]; SRSF4 (HPRD) [PMID 9447963]; SSR1 (IntAct) [PMID 28877994]; STAU1 (BioGRID) [PMID 36232890]; STOML2 (IntAct) [PMID 28877994]; STON2 (IntAct) [PMID 28877994]; STRAP (IntAct/BioGRID) [PMID 23221635, 24981860, 28514442, 33961781]; STRN4 (IntAct/BioGRID) [PMID 28514442, 33961781]; STXBP2 (HPRD) [PMID 11748230]; TACSTD2 (BioGRID) [PMID 33961781].
GEMIN2 interacts with TAF1 (BIND) [PMID 12808131]; TAX1BP1 (BioGRID) [PMID 33545068]; U2AF2 (HPRD) [PMID 9447963]; UBE2O (BioGRID) [PMID 36273042]; USP9X (BioGRID) [PMID 23112048]; XPO1 (BioGRID) [PMID 26673895]; ZC3H18 (BioGRID) [PMID 29298432].
GEMIN2 is in a complex with CLNS1A (CORUM) [PMID 11713266]; DDX20 (IntAct/CORUM) [PMID 10601333, 11149922, 11713266, 11714716, 11748230, 12065586 and 6 more]; DHX9 (CORUM) [PMID 11149922]; GEMIN4 (IntAct/CORUM) [PMID 11149922, 11522829, 11713266, 11714716, 11748230, 12065586 and 6 more]; GEMIN5 (IntAct/CORUM) [PMID 11714716, 11748230, 12065586, 12067652, 14681455, 15120993 and 4 more]; GEMIN6 (IntAct/CORUM) [PMID 11748230, 12065586, 12067652, 14681455, 15120993, 15494309 and 2 more]; GEMIN7 (IntAct/CORUM) [PMID 11748230, 12065586, 12067652, 14681455, 15120993, 15494309 and 2 more]; GEMIN8 (IntAct/CORUM) [PMID 12067652, 14681455, 15120993, 17178713, 32485878]; GTF2B (CORUM) [PMID 11149922]; LGALS1 (CORUM) [PMID 11522829]; LGALS3 (CORUM) [PMID 11522829]; POLR2A (CORUM) [PMID 11149922]; PRMT5 (CORUM) [PMID 11713266]; SMN1 (IntAct/CORUM) [PMID 9323129, 10601333, 11522829, 11713266, 11714716, 12065586 and 7 more]; SMN2 (IntAct/CORUM) [PMID 9323129, 10601333, 11522829, 11713266, 11714716, 12065586 and 7 more]; SNRPA (CORUM) [PMID 11748230, 15494309]; SNRPB (CORUM) [PMID 9323129, 10601333, 11149922, 11713266, 11748230, 15494309 and 1 more]; SNRPB2 (CORUM) [PMID 11149922]; SNRPD1 (CORUM) [PMID 9323129, 10601333, 11522829, 11748230, 17178713]; SNRPD2 (CORUM) [PMID 9323129, 10601333, 11522829, 11748230, 17178713]; SNRPD3 (CORUM) [PMID 9323129, 10601333, 11522829, 11748230, 17178713]; SNRPE (CORUM) [PMID 9323129, 10601333, 11748230, 17178713]; SNRPF (CORUM) [PMID 10601333, 11748230, 17178713]; SNRPG (CORUM) [PMID 10601333, 11748230, 17178713]; SNRPN (CORUM) [PMID 11149922, 11748230].
GEMIN2 is in a complex with STRAP (IntAct/CORUM) [PMID 12067652, 14681455, 15120993, 15494309, 17178713, 32485878]; TBP (CORUM) [PMID 11149922].